ZNF26 (zinc finger protein 26)
Homo sapiens, ChEA3 tissue library, prostate

Content: genes co-expressed with the factor in samples of this tissue

Co-expressed genes (300):
HLA-DQA1, SLC35E3, SSTR2, FAM221A, USP8, HNRNPA1P54, INTS6, GPR82, KLRD1, TCAF2, ZNF506, ZNF333, B4GALNT2, OLA1P3, PPARA, ZNF891, TTC7B, HELB, ATXN3, CCDC122, PCDHA4, TEX9, POU5F2, WTIP, CCDC125,
ERVW-1, CRYBB2P1, CHST12, SMAD2, REL, PLEKHA5, ZNF493, FAM241A, YIPF4, FGF13, KIR3DX1, ACOT11, CLN5, KYNU, NIBAN3, SPATA6L, ZNF562, ZNF793, C12orf76, ZNF519, ALG11, CATSPER2, RP11-10O17.1, ZNF445, MBD5,
RPS6KA5, NOPCHAP1, ZC3H11D, ANKLE1, SLC27A5, MPV17L, ZFP14, TPH2, C4BPB, AKR1B15, AL023806.1, SLFN12L, WDPCP, HOOK3, GTF2IRD2, SLC14A2, CYB5R4, DPY19L2P2, AGO3, RP11-455G16.1, EFHC1, RP11-307A17.2, RPAP2, LRCH3, CFLAR,
NEGR1, FSIP2, ABCA9, MTRFR, ASPA, AC073333.1, SHPRH, PDE6A, MTO1, KLF8, AL136097.1, ZNF431, MYORG, GSG1, FAM227A, ITK, ZNF37BP, TIGD1, ZNF814, ZSCAN30, INO80C, ODF2L, MDM4, ALPK1, CCDC30,
ARL17B, HINFP, MAGI2, FOXP1, MED28, DDHD1, INTU, TOGARAM2, ZBTB25, NEDD4, CYB5R5, MIPOL1, GADL1, STK33, N4BP2L2, C4orf36, TMEM45A, TVP23C, TRMT9B, ATP9B, NPIPB4, ZNF397, LRRC57, FRK, ZNF667,
NPAP1, RP11-226E21.4, RP11-308D16.2, ACSM2A, KLHL6, CEP43, CDKL5, BBIP1, AP4S1, GABPB2, CTD-2554C21.2, WHAMMP3, ZNF670-ZNF695, KCNE4, ABCA6, AP1M1, HYKK, ZNF382, RP11-153M7.3, CAPS2, APOL4, ORC4, MCF2L2, YAF2, CNKSR3,
ZNF37A, MYLK3, NXNL2, DMAC2L, OPHN1, ZNF233, ADAM32, ZDHHC15, REV3L, EXOSC6, CACNA1A, HERC2P8, TSPAN10, LHFPL5, ZNF280D, LINC02898, HERC2P5, SHC4, GK5, PARP15, HTN1, C5AR2, ARID1B, CSPG4P12, ARL10,
RP5-1000K24.2, FBXL20, DIP2C-AS1, KPNA5, POC1B, GYG2P1, SMG1P7, FBXL2, GOLGA2P5, C2CD3, FAM47E, AC073065.3, RP11-124L9.2, ZNF470, KCNJ5, CACNB4, SFT2D2, ASB3, CA5B, ATP10B, GALR1, ZNF347, EYS, ZNF587B, AMN1,
POLR2J3, TCTN1, GPALPP1, EFCAB6, TMEM212, USP49, CD226, PLCE1, AC008072.1, RAD51D, KIAA1328, PEAK1, TMC2, LTO1, WHAMMP2, LRMDA, ZNF660, CA5A, DYNAP, C8orf34, RGPD5, GLIPR1L2, BCAS3, RP11-9J18.1, ZNF383,
ZNF8, MORC4, RILPL2, ABRAXAS1, SULT1B1, SLC60A2, ANKS4B, SHISA9, AC009060.1, HTN3, LRP2BP, ZNF483, SFI1, ICA1L, KIN, ZNF850, TRIM72, ZNF439, FAM228B, KATNAL2, DRC8, BAZ2B, CECR7, AC092881.1, ABCC9,
GPR155, ADGRE2, ZNF549, BLOC1S6, KIAA2012, ZNF587, CATSPERG, RORA, PTCHD1, RP11-646I6.3, TBCK, SCART1, MACROD2, SP100, SPEF2, PCDHGA8, HLA-L, CARINH, TYW5, LRRN3, ACSF3, UBAP1L, RABGAP1L, UNC80, ZNF471,
KCNV1, ASTN2, ZNF713, ZNF66, SMG1, TAF8, NKTR, TMEM182, PEX26, TSSC2, HERC2P9, UGGT2, IGFL4, L3MBTL1, ZNF200, KLHL33, PPP2R2B, SLC9A4, PPP5D1P, ATP6V0A2, LCLAT1, DCDC1, ENOSF1, ADH4, PAPPA
